Organism: Mus musculus
Source: miEAA, miRBase Pubmed precursor

microRNAs (22):
mmu-mir-103-1, mmu-mir-103-2, mmu-mir-130a, mmu-mir-15b, mmu-mir-16-1, mmu-mir-16-2, mmu-mir-186, mmu-mir-199a-1, mmu-mir-19a, mmu-mir-19b-1, mmu-mir-19b-2, mmu-mir-21a, mmu-mir-22, mmu-mir-224, mmu-mir-23b, mmu-mir-24-1, mmu-mir-24-2, mmu-mir-26b, mmu-mir-27a, mmu-mir-27b, mmu-mir-30d, mmu-mir-34a

microRNA set: 12554860
